409 min post first-cleavage Ce
Caenorhabditis elegans, WormBase development annotations

The time period encompassing the 409th minute post first cleavage at 20 Centigrade with respect to Sulston's lineage tree.

Identifier: WBls:0000520
Parent terms: is a occurrent; is a C. elegans life stage occurring during comma embryo; part of comma embryo Ce

Genes expressed at this stage: WBPaper00040986 (56):
C25D7.10, zip-8, lsy-27, cep-1, nhr-23, pal-1, egl-5, lin-39, ttx-3, gadr-1, nhr-171, die-1, alr-1, sup-37, saeg-2, pha-4, myrf-2, ceh-21, ceh-6, fkh-4, ceh-16, nhr-68, sdz-28, rad-54.L2, eor-1,
dsl-1, lin-26, F21D5.9, rbm-26, ceh-43, attf-4, glp-1, ges-1, nhr-25, C50F7.5, R144.3, swsn-7, madf-10, ceh-41, egl-27, cdc-5L, mnm-2, tps-2, unc-130, elt-1, ama-1, pgp-3, mab-5, elt-6, dhhc-10,
nhr-69, tbx-8, cnd-1, nhr-49, moe-3, nfyb-1
